Organism: Homo sapiens
Source: KEA3, PIPs library
Content: binding partners predicted by PIPs

Interacting proteins (14):
CBL CBLB CDC25A CDC25C CDC6 FYN LCK LCP2 PIK3C3 SH2D1A SH2D2A SLA TAF12 TUBA4A

Kinase: PIK3R4 (phosphoinositide-3-kinase regulatory subunit 4)
